# Pttg1ip

Organism: Mus musculus
Source: miEAA, miRTarBase mature

microRNAs (3):
- mmu-miR-30e-5p
- mmu-miR-362-5p
- mmu-miR-541-5p
